# Friedreich Ataxia

Organism: Homo sapiens
Source: DisGeNET, all sources
Class: Disease or Syndrome

Score 0.3 or more (1):
FXN

Score below 0.1, mostly text-mined (87):
NFE2L2 PIP5K1B DLD GABPA ATXN1 EPO GPAA1 CTCF PPARGC1A ISCU APTX FTMT AGTR1 APOA1 CACNA1A CASP3 CD34 CRK MAPK14 CSF3 TIMM8A ATN1 GAA HFE HSPA9
IFNB1 IFNG KCNC3 KCNJ5 LPA LY6E ATXN3 MLH1 NCF2 PDYN POLG PPARG PPP2R2B MAPK1 PTGS2 PVALB S100A4 ATXN2 SPG7 SRF TEAD1 TFPI TFRC TNNT1 TNNT2
TP53 TTPA TYMS VIM USP7 AIMP2 HDAC3 PDLIM1 GRAP2 TJP2 CIRSR PCLAF MFN2 COG5 AHSA1 SETX KIF1B CRTC1 SIRT3 ATXN10 RNF19A POLDIP2 MLH3 PYCARD GLRX5
RNF126 TWNK SLC17A7 CHMP1B JPH3 HAMP CTCFL C16orf82 MIR155 MIR323A VTRNA2-1 FTX

UMLS: C0016719
